# EMSY (EMSY transcriptional repressor, BRCA2 interacting)

Organism: Homo sapiens
Source: TransmiR v3, ChIP-seq

Level 1: binding at a predicted promoter (156):
hsa-mir-1-2, hsa-mir-10394, hsa-mir-10395, hsa-mir-10a, hsa-mir-1179, hsa-mir-1200, hsa-mir-12118, hsa-mir-12119, hsa-mir-12124, hsa-mir-12128, hsa-mir-12130, hsa-mir-12136, hsa-mir-1227, hsa-mir-1234, hsa-mir-1237, hsa-mir-1290, hsa-mir-1302-10, hsa-mir-133a-1, hsa-mir-141, hsa-mir-142, hsa-mir-1538, hsa-mir-181c, hsa-mir-181d, hsa-mir-1825, hsa-mir-185,
hsa-mir-191, hsa-mir-1913, hsa-mir-200c, hsa-mir-21, hsa-mir-219a-1, hsa-mir-23b, hsa-mir-24-1, hsa-mir-2467, hsa-mir-27b, hsa-mir-29b-2, hsa-mir-29c, hsa-mir-3064, hsa-mir-3124, hsa-mir-3127, hsa-mir-3128, hsa-mir-3135a, hsa-mir-3137, hsa-mir-3165, hsa-mir-3184, hsa-mir-32, hsa-mir-3200, hsa-mir-339, hsa-mir-3609, hsa-mir-3610, hsa-mir-3667,
hsa-mir-3678, hsa-mir-3679, hsa-mir-3688-1, hsa-mir-3691, hsa-mir-378a, hsa-mir-3907, hsa-mir-3913-1, hsa-mir-3913-2, hsa-mir-3924, hsa-mir-3928, hsa-mir-3939, hsa-mir-425, hsa-mir-4271, hsa-mir-4284, hsa-mir-4289, hsa-mir-4315-1, hsa-mir-4427, hsa-mir-4440, hsa-mir-4441, hsa-mir-4484, hsa-mir-449a, hsa-mir-449b, hsa-mir-449c, hsa-mir-4508, hsa-mir-4511,
hsa-mir-4516, hsa-mir-4632, hsa-mir-4638, hsa-mir-4650-1, hsa-mir-4660, hsa-mir-4664, hsa-mir-4667, hsa-mir-4669, hsa-mir-4672, hsa-mir-4683, hsa-mir-4690, hsa-mir-4695, hsa-mir-4696, hsa-mir-4706, hsa-mir-4709, hsa-mir-4710, hsa-mir-4715, hsa-mir-4716, hsa-mir-4728, hsa-mir-4753, hsa-mir-4754, hsa-mir-4772, hsa-mir-4779, hsa-mir-4784, hsa-mir-486-1,
hsa-mir-4999, hsa-mir-5004, hsa-mir-5010, hsa-mir-5047, hsa-mir-5087, hsa-mir-5092, hsa-mir-5186, hsa-mir-5188, hsa-mir-548aa-2, hsa-mir-548ac, hsa-mir-548ae-1, hsa-mir-548aq, hsa-mir-548at, hsa-mir-548f-3, hsa-mir-548o, hsa-mir-548s, hsa-mir-548x, hsa-mir-554, hsa-mir-5585, hsa-mir-564, hsa-mir-5690, hsa-mir-5692c-2, hsa-mir-6073, hsa-mir-6077, hsa-mir-6081,
hsa-mir-6084, hsa-mir-612, hsa-mir-6131, hsa-mir-635, hsa-mir-6505, hsa-mir-6506, hsa-mir-651, hsa-mir-6529, hsa-mir-659, hsa-mir-671, hsa-mir-6721, hsa-mir-6728, hsa-mir-6737, hsa-mir-6740, hsa-mir-6771, hsa-mir-6779, hsa-mir-6789, hsa-mir-6796, hsa-mir-6810, hsa-mir-6815, hsa-mir-6833, hsa-mir-6843, hsa-mir-6859-2, hsa-mir-7-1, hsa-mir-7-2,
hsa-mir-7846, hsa-mir-7973-2, hsa-mir-8072, hsa-mir-8075, hsa-mir-8089, hsa-mir-9898

Level 2: binding at a promoter supported by high-throughput data (184):
hsa-mir-3140, hsa-mir-98, hsa-mir-4512, hsa-mir-627, hsa-mir-4727, hsa-mir-1226, hsa-mir-580, hsa-mir-4771-2, hsa-mir-6727, hsa-mir-6878, hsa-mir-1322, hsa-let-7f-2, hsa-mir-6895, hsa-mir-4786, hsa-mir-6873, hsa-mir-6855, hsa-mir-6500, hsa-mir-4444-1, hsa-mir-877, hsa-mir-4642, hsa-mir-5089, hsa-mir-6812, hsa-mir-4691, hsa-mir-1537, hsa-mir-1288,
hsa-mir-320b-2, hsa-mir-6735, hsa-mir-4453, hsa-mir-6847, hsa-mir-6781, hsa-mir-6797, hsa-mir-6834, hsa-mir-4258, hsa-mir-93, hsa-mir-6133, hsa-mir-636, hsa-mir-1909, hsa-mir-5094, hsa-mir-423, hsa-mir-4721, hsa-mir-3654, hsa-mir-5692b, hsa-mir-3121, hsa-mir-6070, hsa-mir-5088, hsa-mir-3130-2, hsa-mir-6512, hsa-mir-6889, hsa-mir-6856, hsa-mir-6743,
hsa-mir-301a, hsa-mir-3181, hsa-mir-548d-1, hsa-mir-6501, hsa-mir-761, hsa-mir-6758, hsa-mir-570, hsa-mir-4435-1, hsa-mir-6751, hsa-mir-6879, hsa-mir-6832, hsa-mir-553, hsa-mir-597, hsa-mir-4448, hsa-mir-548l, hsa-mir-4458, hsa-mir-1285-1, hsa-mir-6816, hsa-mir-6890, hsa-mir-5009, hsa-mir-25, hsa-mir-1306, hsa-mir-4644, hsa-mir-6844, hsa-mir-6837,
hsa-mir-3662, hsa-mir-940, hsa-mir-186, hsa-mir-3157, hsa-mir-548o-2, hsa-mir-4655, hsa-mir-148a, hsa-mir-4781, hsa-mir-4657, hsa-mir-148b, hsa-mir-544b, hsa-mir-6733, hsa-mir-6877, hsa-mir-6806, hsa-mir-6864, hsa-mir-4295, hsa-mir-3611, hsa-mir-6748, hsa-mir-6857, hsa-mir-6859-3, hsa-mir-6865, hsa-mir-6783, hsa-mir-3618, hsa-mir-593, hsa-mir-632,
hsa-mir-3651, hsa-mir-4517, hsa-mir-6798, hsa-mir-4750, hsa-mir-3909, hsa-mir-3162, hsa-mir-1291, hsa-mir-5706, hsa-mir-378j, hsa-mir-588, hsa-mir-562, hsa-mir-320a, hsa-mir-484, hsa-mir-6854, hsa-mir-4421, hsa-mir-943, hsa-mir-454, hsa-mir-6866, hsa-mir-3655, hsa-mir-4435-2, hsa-mir-5697, hsa-mir-548aw, hsa-mir-6884, hsa-mir-4720, hsa-mir-3656,
hsa-mir-6825, hsa-mir-6885, hsa-mir-4730, hsa-mir-6840, hsa-mir-106b, hsa-mir-3192, hsa-mir-301b, hsa-mir-6894, hsa-mir-3677, hsa-mir-324, hsa-mir-4515, hsa-mir-1303, hsa-mir-6719, hsa-mir-6786, hsa-mir-361, hsa-mir-5091, hsa-mir-5001, hsa-mir-5006, hsa-mir-1181, hsa-mir-6514, hsa-mir-4434, hsa-mir-2110, hsa-mir-7976, hsa-mir-933, hsa-mir-630,
hsa-mir-6831, hsa-mir-4677, hsa-mir-140, hsa-mir-589, hsa-mir-1236, hsa-mir-3160-1, hsa-mir-6875, hsa-mir-7109, hsa-mir-4782, hsa-mir-4647, hsa-mir-3153, hsa-mir-7851, hsa-mir-1254-1, hsa-mir-3146, hsa-mir-658, hsa-mir-3122, hsa-mir-3945, hsa-mir-7113, hsa-mir-939, hsa-mir-6780b, hsa-mir-6752, hsa-mir-4723, hsa-mir-6849, hsa-mir-611, hsa-mir-6790,
hsa-mir-1307, hsa-mir-130b, hsa-mir-22, hsa-mir-6516, hsa-mir-1278, hsa-mir-3158-1, hsa-mir-2278, hsa-mir-4498, hsa-mir-762
